Organism: Homo sapiens
Source: Harmonizome dataset GO Biological Process Annotations 2025
Set type: biological process
Association: gene-biological process associations from curated gene annotations
Measurement: association by literature curation

Genes (9):
- GGPS1 (geranylgeranyl diphosphate synthase 1)
- MVK (mevalonate kinase)
- IDI1 (isopentenyl-diphosphate delta isomerase 1)
- PDSS2 (decaprenyl diphosphate synthase subunit 2)
- PDSS1 (decaprenyl diphosphate synthase subunit 1)
- IDI2 (isopentenyl-diphosphate delta isomerase 2)
- HMGCR (3-hydroxy-3-methylglutaryl-CoA reductase)
- MVD (mevalonate diphosphate decarboxylase)
- DHDDS (dehydrodolichyl diphosphate synthase subunit)

Gene list: isoprenoid biosynthetic process
The chemical reactions and pathways resulting in the formation of any isoprenoid compound, isoprene (2-methylbuta-1,3-diene) or compounds containing or derived from linked isoprene (3-methyl-2-butenylene) residues. (Gene Ontology, GO_0008299)
Link: http://amigo.geneontology.org/amigo/term/GO:0008299
